microRNA set: KDM5A
Species: Homo sapiens
Database: miEAA, miRTarBase mature

microRNAs (80):
- hsa-miR-1271-5p
- hsa-miR-1304-3p
- hsa-miR-1307-3p
- hsa-miR-130b-5p
- hsa-miR-136-3p
- hsa-miR-136-5p
- hsa-miR-181a-5p
- hsa-miR-181b-5p
- hsa-miR-181c-5p
- hsa-miR-181d-5p
- hsa-miR-182-5p
- hsa-miR-3123
- hsa-miR-335-5p
- hsa-miR-3925-5p
- hsa-miR-4284
- hsa-miR-4485-5p
- hsa-miR-4634
- hsa-miR-4638-5p
- hsa-miR-4655-5p
- hsa-miR-4662a-5p
- hsa-miR-4753-3p
- hsa-miR-4772-3p
- hsa-miR-4778-3p
- hsa-miR-4797-5p
- hsa-miR-517-5p
- hsa-miR-518d-5p
- hsa-miR-518e-5p
- hsa-miR-518f-5p
- hsa-miR-519a-5p
- hsa-miR-519b-5p
- hsa-miR-519c-5p
- hsa-miR-520c-5p
- hsa-miR-520g-5p
- hsa-miR-522-5p
- hsa-miR-523-5p
- hsa-miR-526a-5p
- hsa-miR-539-5p
- hsa-miR-548a-5p
- hsa-miR-548ab
- hsa-miR-548ac
- hsa-miR-548ad-5p
- hsa-miR-548ae-3p
- hsa-miR-548ae-5p
- hsa-miR-548ah-3p
- hsa-miR-548aj-3p
- hsa-miR-548ak
- hsa-miR-548am-3p
- hsa-miR-548am-5p
- hsa-miR-548ap-5p
- hsa-miR-548aq-3p
- hsa-miR-548aq-5p
- hsa-miR-548ar-5p
- hsa-miR-548as-5p
- hsa-miR-548au-5p
- hsa-miR-548ay-5p
- hsa-miR-548b-5p
- hsa-miR-548bb-3p
- hsa-miR-548bb-5p
- hsa-miR-548c-5p
- hsa-miR-548d-3p
- hsa-miR-548d-5p
- hsa-miR-548h-3p
- hsa-miR-548h-5p
- hsa-miR-548i
- hsa-miR-548j-3p
- hsa-miR-548j-5p
- hsa-miR-548n
- hsa-miR-548o-5p
- hsa-miR-548w
- hsa-miR-548x-3p
- hsa-miR-548y
- hsa-miR-548z
- hsa-miR-559
- hsa-miR-5684
- hsa-miR-618
- hsa-miR-6741-3p
- hsa-miR-6809-3p
- hsa-miR-6890-3p
- hsa-miR-7150
- hsa-miR-96-5p
